Gene list: MP:0011819 increased pancreatic beta cell proliferation
Species: Mus musculus
Database: Enrichr library MGI Mammalian Phenotype 2017
Set type: genes associated with a phenotype

Genes (10):
- Cadm1 (cell adhesion molecule 1)
- PTPRVP
- Slc8a1 (solute carrier family 8 (sodium/calcium exchanger), member 1)
- Ripply3 (ripply transcriptional repressor 3)
- Aldh1b1 (aldehyde dehydrogenase 1 family, member B1)
- Atf4 (activating transcription factor 4)
- Mir184 (microRNA 184)
- Wdr13 (WD repeat domain 13)
- Mapk14 (mitogen-activated protein kinase 14)
- Pgr (progesterone receptor)
